GO term: regulation of neutrophil migration
Species: Macaca mulatta
Database: Gene Ontology annotations
Description: Any process that modulates the frequency, rate or extent of neutrophil migration.
Identifier: GO:1902622
Parent terms: is a regulation of leukocyte migration
Regulates: regulates neutrophil migration
Child terms with annotated genes: regulation of neutrophil chemotaxis (26); negative regulation of neutrophil migration (4); positive regulation of neutrophil migration (24); regulation of neutrophil extravasation (5)
Aspect: biological process
Evidence codes: IBA biological aspect of ancestor; IEA electronic annotation

Genes annotated directly (1):
- RAC2 (Rac family small GTPase 2): involved in, IBA; IEA

Further genes annotated to more specific terms (30):
- CCR7 (C-C motif chemokine receptor 7)
- THBS4 (thrombospondin 4)
- MDK (midkine)
- C5AR1 (complement C5a receptor 1)
- TNFAIP6 (TNF alpha induced protein 6)
- MCU (mitochondrial calcium uniporter)
- CCL21 (C-C motif chemokine ligand 21)
- IL23A (interleukin 23 subunit alpha)
- C5AR2 (complement C5a receptor 2)
- MOSPD2 (motile sperm domain containing 2)
- BST1 (bone marrow stromal cell antigen 1)
- RAC1 (Rac family small GTPase 1)
- CCL19 (C-C motif chemokine ligand 19)
- DAPK2 (death associated protein kinase 2)
- XG (Xg glycoprotein)
- CD74 (CD74 molecule)
- SLIT2 (slit guidance ligand 2)
- DNM1L (dynamin 1 like)
- ADAM8 (ADAM metallopeptidase domain 8)
- C1QBP (complement C1q binding protein)
- LOC106995376 (CD99 antigen)
- MPP1 (MAGUK p55 scaffold protein 1)
- JAM3 (junctional adhesion molecule 3)
- CD99 (CD99 molecule)
- MRGPRX2 (MAS related GPR family member X2)
- PERP (p53 apoptosis effector related to PMP22)
- NCKAP1L (NCK associated protein 1 like)
- CAMK1D (calcium/calmodulin dependent protein kinase ID)
- C3AR1 (complement C3a receptor 1)
- DPP4 (dipeptidyl peptidase 4)
